RIBAVIRIN
Homo sapiens, DGIdb

Targets (37):
- CXCL8 (C-X-C motif chemokine ligand 8): DTC
- SLC29A1 (solute carrier family 29 member 1 (Augustine blood group)): PharmGKB
- OAS1 (2'-5'-oligoadenylate synthetase 1): PharmGKB
- MICB (MHC class I polypeptide-related sequence B): PharmGKB
- DNAAF9 (dynein axonemal assembly factor 9): PharmGKB
- IFIT1 (interferon induced protein with tetratricopeptide repeats 1): PharmGKB
- RORC (RAR related orphan receptor C): DTC
- FTO (FTO alpha-ketoglutarate dependent dioxygenase): PharmGKB
- IL21R (interleukin 21 receptor): PharmGKB
- CARD16 (caspase recruitment domain family member 16): PharmGKB
- ANGPT2 (angiopoietin 2): NCI
- SLC28A2 (solute carrier family 28 member 2): PharmGKB
- IL18 (interleukin 18): PharmGKB
- IMPDH2 (inosine monophosphate dehydrogenase 2): inhibitor; GuideToPharmacology
- TUT7 (terminal uridylyl transferase 7): PharmGKB
- VIP (vasoactive intestinal peptide): NCI
- SLC6A4 (solute carrier family 6 member 4): PharmGKB
- CYP2R1 (cytochrome P450 family 2 subfamily R member 1): PharmGKB
- OASL (2'-5'-oligoadenylate synthetase like): PharmGKB
- BCL2 (BCL2 apoptosis regulator): NCI, PharmGKB
- KLRK1 (killer cell lectin like receptor K1): PharmGKB
- MMP1 (matrix metallopeptidase 1): NCI
- KRT18 (keratin 18): NCI
- VDR (vitamin D receptor): PharmGKB
- IMPDH1 (inosine monophosphate dehydrogenase 1): inhibitor; ChEMBL, GuideToPharmacology, TTD
- SOCS3 (suppressor of cytokine signaling 3): PharmGKB
- HLA-A (major histocompatibility complex, class I, A): PharmGKB
- CASP1 (caspase 1): PharmGKB
- TP53 (tumor protein p53): DTC
- HLA-C (major histocompatibility complex, class I, C): PharmGKB
- ALDH1A1 (aldehyde dehydrogenase 1 family member A1): DTC
- CTLA4 (cytotoxic T-lymphocyte associated protein 4): PharmGKB
- CST3 (cystatin C): NCI
- HLA-B (major histocompatibility complex, class I, B): PharmGKB
- EGFR (epidermal growth factor receptor): PharmGKB
- IL6 (interleukin 6): PharmGKB
- VWF (von Willebrand factor): NCI
